CDK9 (cyclin dependent kinase 9) (part 3 of 4)
Homo sapiens, TFLink, small- and large-scale evidence

Targets, continued:
FMNL1 WWTR1 RPL28 APOC2 ADAMTS14 ASS1 PSMC2 RYR3 LYPD6B CCDC90B AKR7A2 RBBP8NL TMEM178B SLC35D2 EIF1B XYLT2 ADAR EIF3K IL22RA2 PRDX5 PPL SARDH HCLS1 DNAH10 RCC1L
CRYBG2 PIK3CA HYI SLC35A2 TCF3 MID1 ANKRD62 STX1A RAB25 TRIM21 FAHD1 RSPH3 CD164L2 ABLIM3 PFKM ST8SIA6 SRD5A3 RRAGC PSD2 BMPR2 PSMD7 ACOT9 MAP3K11 MSANTD2 HARS1
IL17C LGI3 APOBEC4 TEX19 ACAP2 RGL4 A1BG NDUFB2 BMP8B KIF5A PCSK2 ZNF770 RARG TMEM145 DNAJC28 UBAP2L NUDT16L1 SFXN4 TRIM34 NKX2-3 PTGER3 ANKZF1 MCC FASTK HUS1
LHX1 ARAP3 GLMP ROCK2 CPLX1 R3HDM4 AHRR DUSP10 CHKA RAB6D XCR1 RCN2 OCC1 SNED1 CSPG4 PSMB2 RPGRIP1L DRC1 SNX11 NINL GLRA2 ARID3B VPS26B GRINA DSN1
RAD21 CLECL1 IGFBP2 ATOSA BECN1 EXTL1 ARSI RASAL1 RPL36 EPHA2 SIGLEC12 POLR2C UBE2C ZDHHC24 SYTL1 TYW3 TCEAL7 DKK2 METTL22 ZSCAN20 SLC9A9 ALKBH3 ZACN ZNF585A ZCCHC8
UBAC1 CX3CR1 PKHD1L1 BCCIP HSDL2 LEP EFCAB9 NPM1 SOBP TTPAL MRTFA APLP2 FGF22 CLPTM1 NXPH3 PSMD10 TRAIP RBBP4 SEPTIN4 PRKRA NPAP1 IZUMO4 BCL2L10 PPOX MTPN
JAML ATXN10 SKA1 ZFP28 TMC7 VDAC3 CENPB BIRC7 ANAPC7 CYP2D7 ECHDC2 DEUP1 SF1 ZFHX3 IDO1 CCNB3 RNF141 DDX56 TNRC6C SVOP KCNJ5 ULBP3 SPRYD4 TMEM132E TARS1
FBXO48 PRTFDC1 BRSK2 DNAH1 DENND6A VPREB1 CPNE2 NAT9 IL12B IKZF3 ZNF717 FAM217A EEF2KMT SEMA3G ANKRD30BL FNDC1 ZC3H12D LRRIQ1 STX12 CKAP2 GABRA6 NSMCE2 UBE2D3 EFNA3 DBT
H1-2 BRMS1 TRAM1L1 APAF1 THSD1 TMEM74B LMO4 GJB2 SRMS XPOT PXMP4 SLC24A1 AP5Z1 LYVE1 SMPD3 EMX2 CKAP4 LRRC41 DERL1 MAPK1 PCNX2 HM13 CAGE1 ZMAT4 NRGN
ABR SCUBE3 GNA11 BRD7 ZBTB8A SLC25A46 BTLA PDZD11 TMEM35B PSTPIP1 GBX2 TBC1D16 FAM151B PORCN TMEM45A DOLK ENO3 ZMYM6 MIS18BP1 PRMT2IP SLC45A3 SLC6A8 DCTPP1 FTO ESPN
TWNK NDRG1 RNF166 C20orf173 GSTO1 KPNA6 MFSD2A ZKSCAN2 TIMP1 DOCK11 DYDC1 ZNF600 DPP7 PRCP FAM168B TMEM203 ADGRG6 SLCO5A1 HPS5 SET WDR59 TMEM231 KLHL22 CITED2 ERG28
GPATCH2 TMEM167B FEZ2 RNF25 DAG1 BAG2 RIN2 SRRM5 IGLJ7 KDM8 PAK2 PGR SYCP3 SOX30 NFE2 CDV3 TMIE CIMIP2C BLK HEXB RFX8 REM1 ASF1A GAB1 LIPF
DNAJB12 BORA PCTP ZNF473 EIF5A2 NUP62 TEX9 ADAM22 MEIOB MPEG1 HACD1 MEOX2 ZNF12 EFNA5 TNIP1 SHFL PITX3 POLR2L S1PR2 SLC25A14 DIDO1 TRIM41 POC1A RPS2 SLC9A1
CPNE6 ARHGAP6 R3HDM2 IKBIP ADORA2A IQCH GPI TMEM128 DNTTIP2 ABAT PRMT6 ZNF396 ECD DACT3 GAL3ST3 CCDC63 CPLX2 RALGDS SYS1-DBNDD2 DPEP3 EXOC3L1 GNG12 OR5H14 GJB6 SCNN1B
NOCT TMEM62 GRIN1 THAP12 ZNF326 RAB40AL NDUFB4 ELAC1 ZNF786 NUP88 BRD8 CACNA1G CHEK1 TYRO3 SLC35D4 NKX6-2 CCT8 RALGAPA2 ETV2 TTC19 RHBDL3 ALOX12 CHMP4C NIPSNAP2 MS4A13
EID2 OXA1L MTERF4 B3GALT5 CNNM2 VSTM2L FBXL16 CDH3 TYMP RPP40 EME2 CHD8 RPL17-C18orf32 GPRC5D CYP21A2 TFEC PRMT9 ABT1 HGD CCL24 C5orf52 DLGAP5 GXYLT2 CASTOR3P CAPN10
RELB ARRDC2 CHDH SYNRG CRTAP ABHD14B SMIM1 PRSS12 SLC35F1 TRPA1 ITPR2 CLIC5 LRRC59 TMBIM6 LIMCH1 HK1 EPB41L4B SFRP2 NIM1K IRS2 CALCR NAXE MYL6B PTH2R GJA1
ZSCAN21 MT-ATP6 ZNF668 SPATC1L RND2 PIKFYVE DUS1L ZSWIM3 TMPRSS15 PIK3R4 ZNRF4 UCHL3 AMPD1 SULT6B1 CHURC1 PSKH2 PRMT1 SULF2 FJX1 BOLL MAK16 AP3B1 TOB1 ALOX12B WDR62
MCM4 ZNF90 MRPL46 DLG4 FAM156A GARRE1 EIF2B3 RBP5 WNT9B NHLRC3 P2RX1 WFIKKN2 AP1M1 IL2RB SIRAL1 CASS4 SLC22A13 GALM CEBPB KRT33B LOC102724594 LOC730098 IMPDH1 KCNB1 CCDC47
HDAC6 FAR2 ANO1 CEP19 SLC17A7 DTHD1 ANKRD27 ATF2 USP25 ATP2C2 FSTL1 ITSN2 WNT6 CAMK2B LARP4 DAPK3 UNC5CL ZNF627 TOMM70 ACSBG2 MYH9 AKNA SNRNP25 CLSTN3 ISOC1
ANKRD63 USP20 USH1C C2orf92 RAB9A KIF13A SMC1A RDH11 NAP1L3 TERF2 GCSAML LUZP2 DARS1 ARHGAP17 ELP2 WDR86 CCNJL PVALEF MCHR1 MAP4 PPP2CA MASTL TM7SF3 CHMP4B GPR183
TMIGD3 SORBS3 ZNF544 ATP1B3 HDGFL2 CYTH2 RAP1B GRHL1 RNASEL BLOC1S6 CYP4F2 MAP2K2 PLCG2 FCRL5 STIM1 KCNAB1 PKP1 ZKSCAN4 RCCD1 CCK VCPIP1 CFL2 PRKN SRD5A1 DCAF13
CALHM5 DDX28 APBB2 PRKAR2B ACP2 KLHL13 C1orf54 C1orf21 ALDH6A1 PLPBP PHKG1 PIWIL2 ZNF222 FOXP4 KCNA1 GLP2R ERMN PAQR8 CPOX DPH3 MLKL FCF1 CELSR2 JOSD1 SMO
GAL IFITM5 GPR75 ZNF783 TPM2 ACTR10 CEP112 METTL9 MAGI3 FZD8 THOC5 ATP6V1E1 GRHL2 NT5DC4 PABIR3 AATF VPS28 ZBTB8B ZNF804A TGIF2 DBNL MTRFR NF2 ITGA11 ZNF184
SLC25A27 PSMD1 LMX1A BRCC3 CHRNA7 PRKRIP1 CDK18 CAPZB BARD1 SPRTN NUS1 KLF10 RAB6C SFMBT1 FGF14 RBM12 ABHD17A DCPH1 PRDM4 ANKRD13C E2F8 ARAP1 FERMT3 DMXL1 MCM10
HOXA9 SLC6A6 MYBPC2 BTBD1 CLIC4 PTPN13 RAB32 KCNA7 PHF21B NAB2 METTL8 LIG4 CSF2 FIZ1 PLEKHA8 PHF23 PACS2 DRG1 ENTREP2 SETD6 ZNF667 MTERF1 RBM15 TGFBR1 SNTB1
APOL3 RAB39B SLC3A2 FIP1L1 SULT2B1 MANEA SCRT2 SPOCD1 PRKCA PLAAT5 RPS6KA2 PTPN3 GEMIN6 VPS53 GPA33 MICU3 ERI1 PDCD2 INPPL1 TICAM2 SPATA1 POMK TUFM MT-ND5 PPP2R5C
SAXO1 CDC5L PNMA8C OGT LRRC8C ZNF518B RPL31 RASSF6 OR13J1 LAMTOR3 EVI2B TAB2 IYD FAM177A1 RBAK-RBAKDN ADAMTS7 SH2D3C CYP2F1 PLPP3 CHCHD5 MFSD2B NFX1 SNRK OSR2 RUNX3
GSTM4 PCSK5 FIGNL1 S1PR1 KLHL21 MET LCORL CLXN PIP5K1C CDH16 FBXL12 KIAA2013 NAA38 GPR146 GRIN2A TYRP1 PEX11A CYP1A1 BAK1 CENPX CXCL13 FMR1 TRGV5 IFITM3 TGFBRAP1
TBC1D24 ZNF835 UEVLD FLII XKR8 ZNF814 MRPL1 CD2 PRSS36 ZNF292 KIAA0930 ADAT1 ACO1 MFN2 TMEM33 SIT1 GPATCH11 BANP PLAA ZNF385D ZNF385B DRC11 BMP2K TRPM1 PLPP6
ARHGEF9 COLGALT1 CD3G ARRDC5 VRK3 TIMM17B ZNF681 SPATA2L MMP14 CASP10 ETFB FMNL2 AUH KLF7 ZNF614 SPEF2 STMN1 DDX41 ACSF3 ENTPD8 ZNF43 GBP6 ITIH4 PDLIM3 TMOD1
TMEM95 MKX LYRM7 BTK GABARAPL1 SYNE1 STRADA HABP4 VAMP3 ZNF784 MCRS1 EDA2R ZNF385C MBLAC2 RAB40C DPYD KCNK13 BKGD SERPING1 JUP CNPPD1 FFAR3 PODNL1 ABCC4 LTC4S
GRPEL1 CCDC62 FUBP3 PLPPR3 CANX KIAA2012 TRMT13 PLK4 GUCY1A1 PDHB TPI1 TSPAN31 CIB2 CUL4B EML1 ABCG2 SUPT20H LRP2 MBNL3 ANKRD13A CCDC160 NCAPG2 SPART KCNJ18 L3MBTL1
CDH11 KCNN4 PRELID3B KBTBD4 CCDC166 ZNFX1 ZGRF1 SLC35G1 S100A8 SIAE MT-CO3 YBEY NGB PEDS1 MAP7D3 KCTD6 ELAPOR1 RHOBTB1 CACNA1E CAMK2D ELOA MBD1 MKS1 CDKN2D CAVIN3
LAYN COMMD6 WDR97 RB1CC1 ZNF582 RFX6 UBE3A SCAMP1 ZYG11A POLR1H DOK3 SHKBP1 HUWE1 SPATA20 ZP1 DKC1 KCTD1 TTC9 TNPO2 CSTF3 SPRR2D MAP3K19 ENC1 CFAP298-TCP10L LAPTM5
ATXN7L2 GPC6 BCL7C SIAH1 NRSN2 MTIF3 AMMECR1 INO80B-WBP1 NRG2 PELI3 TRIM27 NLRP3 DCPS CP DAPK1 SLC25A5 APBB1 POGLUT2 HIPK1 PTPRJ SLC7A2 STAG3 RUNX1 SHROOM3 ABRAXAS1
ZFP90 MAP7D2 RIPK1 STK38L OTOP2 FAM182B ATP6V1B1 REEP1 SLC29A2 C19orf12 UNC50 AGTRAP CBLB WDR20 HHIP PYCR2 IFT38 ZSCAN16 SMIM10L2A ACER1 PHF10 KLHDC10 YIPF3 TEX28 NME1
FAHD2B MAGEA12 MATCAP2 LAMC3 MTAP G3BP1 EPHA4 RORC ZFP36L2 NDUFV3 SEMA4D KCTD2 SLC35E2A IRF7 SSR3 PCSK9 CLDN19 GPR156 CEL TNNI3K USP53 SREBF2 NREP MRPL2 TMEM130
ASMTL DLC1 NMNAT3 SRSF10 SH3GL2 DYM ABCC9 SAR1A DTYMK KCNE2 BIN1 FAM131A PPP1R3D UXT VPS37B SMUG1 ANXA3 CDC37L1 STK40 TMEM41A GALK2 NTAQ1 ZNF232 POLR2F SHE
CCDC88B CERS5 F3 ARTN RPS19 BEST3 ARL4A TOGARAM2 HCFC1R1 IL9R HAL COL6A2 GFI1B RAB43 ZNF524 LRTM2 CFAP47 SPTY2D1 KIF15 CACNB3 TIPE1 SLC26A5 ZNF382 RPLP2 CXCL2
NUDT15 STX1B HOXC10 DLK2 TIPARP TBC1D9 PRR34 ACTG1 ZNF540 CEBPE RIPPLY2 MAP3K7 BECN2 TIAM1 SDHAF2 CMSS1 ZNF10 TKTL2 PPM1M CXCR5 QPCT ZFAND2B ZNF256 PTPRG OR6P1
POLR3F ZFYVE21 PROSER3 ZBTB24 PIP4K2A CHTF8 TRPM4 GTF2IRD1 SULT1A1 C20orf144 POP4 PNPLA4 WDR37 RASAL2 UBB TMEM74 RTF2 C5orf46 ERVMER34-1 SOCS5 ADGRE2 C19orf48P EGFL8 USP24 ZC3H18
COQ10B IFT22 LILRA4 TULP2 CEP83 TET3 BCL7B NEK3 SEPTIN5 CDK19 RNF44 ARHGAP19 TNFRSF8 SUGP2 C1orf174 C1orf159 OGDH IL33R GRIK5 TGFBR3L NOL9 CNTN1 CENPN CYP27B1 TCF12
CCDC40 ARID1A SMU1 CEP15 ARRDC1 ZNF655 GON4L SPG21 CEP170B TMEM134 SSH1 LRRC63 SC5D C12orf57 ASCL1 WSB1 SGSM3 RASEF PRIMPOL GALK1 PPP2R1B ZMAT3 USP12 PRDX3 RNF111
PIK3CG PLEK TMEM44 PODXL FAM219B DNAAF6 NMT1 SLC35G6 SAMD11 CBX3 ZMYM1 P2RY8 DENND6B MICAL3 KCNK12 ARHGAP8 PLPP2 ANAPC4 IL12A VAMP4 CD200 CARD16 EOGT SULF1 PAK5
TRMT61B ZNF615 SMIM36 NCOA6 TRGV2 PDLIM1 MINPP1 BCL6B ARL13B C2CD2L TRPM8 PDX1 SAPCD2 DDRGK1 ACY3 PPP2R3C INO80E ZNF366 PCDH19 SORBS2 KCNS3 ANKRD12 ZNF404 STX5 NME7
ARV1 ZNF468 ABHD2 CCNY CITED4 RNF5 FMNL3 NCBP1 RUSC1 ESPL1 TRIM71 WDR13 THSD7A PYGB TPBGL NKX1-1 TYW1 ARHGEF1 TEX29 MIGA2 ARHGEF37 PSMB8 RPL32 IGHG2 PLEKHH2
USP30 BAHCC1 DCLRE1C NAGK UBC GALNT7 HLTF PSME2 MAU2 DENND5B SERF2 CDK5R2 AAK1 SLC41A3 LRP4 NEDD4 NELFA HMGB3 BABAM2 SFR1 GATA1 LRATD2 KIF21A CSF3 MAPKBP1
KRT31 LBR PCCB CCNH AHSA1 AGBL5 BBS7 PROSER1 HSPB6 SEC24A INAVA KLHL26 CSRNP2 HOXA2 EEF1B2 DEFA1 GEMIN4 SAFB SLC25A51 MCM3 C9orf40 SMURF1 GRM1 PTH1R CDCA8
SCN4A TOPBP1 VAT1L SENP7 FGFR3 ZNF319 SCYGR4 PCNX4 LAS1L ZNF407 BHMT CDCA3 PSME4 PPM1F SETD4 NCOA5 SACK1A FAM174B ORAI2 CENPI RPL7L1 GRWD1 NDUFA2 ERO1A PNLDC1
MZT2B CCDC22 IGFL3 NSD1 MPLKIP MED7 UHMK1 CBR1 STT3B ZMYND12 STXBP3 ECE2 THOP1 LSM14B CNRIP1 RNF4 B4GALNT1 MBOAT1 PDYN SYNDIG1L ALDH1A2 CCDC87 CCNF PAX7 COL16A1
PPCDC NID1 SYCE3 NT5E TMEM183A GSC2 RBM26 WDR72 SLAMF1 UPP2 CXCL8 AIFM2 KCNH6 QKI SEMA4G SLC12A1 GLT8D1 PAM16 DISP3 KNL1 GAS2 TPMT TTLL2 TMT1A CREBL2
PITPNM1 CENPS-CORT YPEL5 RAB14 SHMT1 CAST SLC22A17 ZNF516 EIF3G NDUFC2 FUT3 TP53AIP1 GLS MIF EPM2A TOP2B PRRT3 FEZ1 KIF11 EVPLL ZNF470 FMN2 FGFR2 HPSE ZNF551
PTTG1 CPSF1 KLF2 CENPM SAMD4B MYD88 LEKR1 ZBTB20 NOAZFP FCAR TUBGCP6 PPP2R2A TBC1D9B LNP1 NBPF12 ACTL6B SPICE1 F7 CCDC3 COL4A4 SNX18 RAB2B ANK3 CEP131 GPHRA
PITX2 PYURF COL5A3 RGS7BP DOCK7 TBX3 UBE3D MYCBP2 HIP1R MYBL2 DNAJB4 NINJ2 IQGAP2 SARNP DGKZ GTF3C5 NFS1 DPY19L3 ARHGAP31 RSPO2 TUB CXorf38 MYZAP ZNF714 STYX
MON1A SLC25A33 ABCA2 SEPTIN1 CD59 PLAC9 SLC4A8 GALNT2 PARP14 KCNA2 ZNF683 PSMC5 PIDD1 SFRP5 C9orf50 TRAP1 SNX30 ENO1 DNAJC18 ARHGAP11B GGCX MRC2 MRAP2 PLP2 BCAR3
DNAJC6 SLC8A3 ZFP91 NLN ARFIP2 RFPL2 PATL1 MDP1 PEX6 TUBB LGI4 STC1 GALNS TOLLIP IFT27 IFT43 CABCOCO1 NDE1 MTMR14 DONSON PCDHAC2 LRRC2 SERP2 H2BC5 PLEKHG4
SMS PLXNB1 ADAM28 ARHGAP30 STX17 P2RY13 RSU1 CNOT10 SLC25A52 AIMP2 HSP90AB1 MESP1 COL2A1 TMEM63C ZNF669 PMS1 FBXL20 GPATCH1 SNRPA1 TRIM17 TRHDE TNRC6A GULP1 NOP16 KNG1
GEMIN8 LY75 ICAM2 ZBTB44 TPM1 MIEF2 C2CD2 USP32 ACAT1 RUSC2 B3GNT7 SLC38A12 VPS39 NKX2-2 TRIM14 TLR1 C10orf53 CD209 RNF215 SLC16A4 TMED7 TSGA10 MCU FAP TMEM242
LETMD1 NCBP2 RPS26 FKBP5 FBLN2 CX3CL1 RPP21 AP5M1 PYROXD2 COL8A2 COPA YY1 NOTCH2 STUM EPB41 GRM7 RUVBL2 ZNHIT3 FCRLA TTC16 STAG1 PAN3 LBHD1 RNASE11 POLA1
NAPG SPINDOC TMEM198 TMEM167A SPIN1 LARS2 ASRGL1 ERGIC3 RBFOX2 RAMP3 CD200R1L PCSK7 MYL7 NCOR1 CELF6 DCK TNFSF10 USP9X XRN1 UNC13B SLC39A8 CUX1 IPO5 PSMA6 AKAP3
ZC3HAV1L NDUFB7 EEF1AKMT3 CTTN COCH EIF4A3 L1CAM RPS17 GPAA1 ITGA6 NPM3 GUK1 NCOA4 VMA12 RAD9B PGAP6 DHRS13 GJC1 LBX2 NRG1 NDFIP1 MADCAM1 SRSF6 PKD2L2 IBA57
MTCH1 MCTP2 DDOST CCDC92 HNRNPLL GH2 ASH2L FST SLC18A3 MEF2D CDIPT BRMS1L CEND1 DMRT2 DUSP23 JAK2 TBCE LIN54 MAD2L1 GNPDA1 CROT C6orf141 SPATS2 TEF GZF1
MKRN2 GBF1 TADA1 DUSP5 ATPAF2 LILRA6 PRPS2 AOC2 MFSD8 SLC67A1 RPA2 UBE2G1 MRPL16 LITAF JCHAIN TAF12 TMEM50A SEC61B EEF1G TM2D2 TBXT EYS SAMSN1 DIO3 IGFBP1
ZFP36 ANKRD31 KRT5 PTK7 EPM2AIP1 COTL1 CATSPERG TRMT2A LDLRAD1 PRRX2 TTC9C SUMF2 EBF4 GCC2 SPAG6 SEPSECS EIF4G1 GPR17 CAPRIN2 OSGIN2 ETV3 IDNK P2RY6 MYO15B YIPF4
WBP4 TDH REXO2 KDM6A SNCG ZNF274 PROSER2 RHBDD1 EMC6 TMEM230 ATP6V0A4 SMG7 AKAP17A USP27X GJA3 DCP1A PPP1R18 RILPL2 VHL LHX9 BRD3 SPIDR ARFRP1 LYNX1 CCNB1IP1
UBXN6 RETREG2 PCDH8 TOPAZ1 AQP3 SYTL3 VAPA ZNF112 MGP SETD1B ALPL LEPROT GSK3B GAS2L1 LYSET NAIF1 SRR RBBP8 GPR12 GAS7 SACK1E GCNT1 NUDCD1 JUNB TXNL1
RPS3 GNLY RTCA SP140 MDH1 RAD1 B3GNT5 AP1S1 VIM FGF5 MAGOH CLPTM1L STAP2 ZNF33A HIC1 NRARP IFT88 AFF4 KLHL29 ARF4 PARVB TEPSIN ZKSCAN8 VANGL1 FCGRT
POU5F1 ATP9A MPHOSPH10 PARP16 MAPK7 HMGB2 PPIL6 NKIRAS1 KNOP1 ST20 RNF182 DALRD3 LZTS2 DNAJC12 DEPDC1 TNFSF15 PRKG1 DNAJC19 RRP9 IGF1 ERICH1 BCR TMEM69 ZNF501 TXN
IPPK SLC25A19 ZMYM2 PDZK1IP1 ERLIN2 POMP SKI CAPN1 ARL2 UNC79 IL20RA ATP8A2 NUDCD2 ARG1 OSBPL8 ACAD11 FZD5 KDELR3 STBD1 PCDHA1 SLFN12L UGT2B7 LEMD3 ADRA2B RASA1
ZNF85 HGH1 RBM25 CCSER2 CCDC42 LMBRD2 GLIPR2 MYLIP VSTM2A IGHD6-13 SLC25A26 PLEKHN1 ZNF486 C7orf25 KLHL28 HNRNPU ATP11C TERF1 UBE2J2 KCNH3 STX16-NPEPL1 CINP IGHG3 POLQ PTMA
CDC25C TMEM109 CDH24 ARPC4 RBM47 IRS4 COLEC12 C2orf15 HYAL3 HEATR1 ATP11A MAP4K5 SRPX STK10 RNPS1 CASP7 EIF1AX DSTYK ESCO2 MYO1B VPS13C SMAD4 EIF5 ABHD14A-ACY1 PBDC1
PTPRE CSF1R HOXB2 ADO ANKRD40 RNF146 C4orf17 PRSS16 CNNM1 ANKFY1 GEMIN7 DNAJC17 PCID2 CCDC61 ZSCAN23 DES TIGD1 ZNF66 PRRC2B RASSF5 CCDC28A-AS1 ARSK HCST ZFYVE16 TRAJ13
NFYB NID2 TNFSF9 EVA1C FASTKD3 NSMAF TMEM275 MINAR1 ASF1B CAD TSHZ3 NOVA1 POLN FNDC4 AP2M1 ATPSCKMT DCXR ING1 RIPOR3 GPR4 CSPG5 BAIAP2L2 VPS8 ZBTB40 SF3A2
TEX22 FBXL3 MTM1 CARINH FPR1 SUPT16H ZBTB18 HPCA GDNF GIPC1 TYK2 PCNX1 NDUFAF3 LATS1 XPNPEP1 SMIM5 MRPL19 DENND11 CETN2 PKIA IL4R CDK4 MRPL39 CHCHD10 JKAMP
PGCKA1 CEMIP HEMK1 GCC1 LOC441493 CHML BAZ1B RPL9 KRT83 HSPA14 SCN9A CBLN3 SUN1 ACAN TRBV19 TTF1 MID2 IRAK2 NR2F6 TMEM59L RYR1 TTC31 DACH1 SAMTOR GNG2
TM6SF1 SH3RF3 PPP1R12B RNASEH1 DRC9 GREB1L SUMO2 EDIL3 HYLS1 CFAP74 HOXB8 NCBP3 AZI2 PDCD2L RPS27 FOXN4 UGP2 DNAAF11 ATG12 ST6GAL2 GSR ZNF23 PAFAH2 SLC25A12 TIMM10B
ZNF625 WNK4 AOC1 ELP4 SCARF2 ZNF597 DNMT3B KRCC1 DEGS2 SCN1B GPR21 CSNK1A1 LGALS8 C7orf57 MTNR1A AP2S1 BSG CFAP97D2 LRRC8A XXYLT1 HFE HEXA CTNNAL1 ZNF646 CLMN
ATR WWC3 SPHK2 PLEKHH1 SCLT1 ZNF140 TRAF1 PAQR3 BET1L HMBOX1 UCK1 COL9A3 CEP43 PAOX TSPYL1 UBR5 ZNF552 WDR19 ALDH5A1 EIF4E3 DLGAP3 ZNF429 PTPN2 DENND1C FBXO46
FHIP2B CHD7 RAC3 ARK2C IGKC CCDC78 DSEL NTHL1 PTRHD1 SIGLEC15 LONP1 C1orf56 ZNF621 SURF2 EDEM3 P2RX6 TNFRSF4 NSA2 PAPOLA TRIM4 CARS1 LBX1 FXN ABHD17C LINS1
SERGEF HJV RNF13 DPAGT1 NUF2 ARHGAP29 MTMR12 MTMR4 ABCD3 BAZ2A RND3 SACK1G CHD1 PHLDB3 RAD51C LRFN5 NUP98 LY9 YWHAQ FOXF2 MRPL33 KLHL17 TLE2 TMEM220 SMIM13
SLC29A4 LNPEP UFD1 ATP12A FAH GADL1 ZSCAN5C ATAD2B RNF26 RIT1 MAP3K4 PALD1 DCUN1D2 TOR1AIP2 NT5DC3 QRICH2 ACACA KCNF1 MIA-RAB4B MPST C11orf96 SPATS1 NIBAN1 ELL ZSCAN1
SH3BP4 PHF20 HOXA1 DMRTA2 SLCO4C1 MLXIP STK31 HDHD2 RNASE6 PHTF1 ZNF391 EMC7 MINDY3 TRBJ2-2 FCGR2A GIGYF2 ZNF528 SHANK1 SPIB CARD11 KLK8 DMPK SPOCK3 CDH15 CDK13
AFG1L NR1H3 COX17 ITPR1 SLC38A6 CCNC DIO1 RFX3 OR10H4 PNMA1 DYNLRB1 TTLL7 ZNF672 KISS1R ZDHHC20 NDST1 FLT3LG KBTBD3 OVCA2 MANEAL ALX4 MS4A14 SH3BGR GRPR INKA1
GK ZNF286A FREY1 DDT PRODH2 NECTIN2 GID4 HSPD1 KRABD1 TMCO6 DCTN2 ELN KDM3A EID1 ARPC3 COL22A1 MAT2A CMKLR2 TNFRSF19 INPP5B CDCA2 PDIA3 SUCLG1 FANCB SLC2A3
FSBP PPP1R14D GSTT4 ARHGAP33 LLGL2 FBXO22 EFCAB13 SH3GL1 KCNB2 KIAA1586 UBXN1 ZFPM2 RAB29 PCGF3 ZNF503 NES NHLRC1 MOB2 HSDL1 ZNF71 SLC2A12 C1QTNF9 ABCD4 SCNN1G CHID1
ATP5MF-PTCD1 APOA5 ZNF41 CR1L C1orf105 PDLIM4 MAPK8IP1 PNISR NCBP2AS2 OGN TRAJ21 SRGAP2C DDX55 FOXO4 SOX13 SKIC2 AIM2 ARMC6 DHRS9 KIRREL1 CKAP2L TBC1D10B SMPD2 IRX2 C10orf55
LAMA5 SEC24B TGS1 ZNF846 RAPGEF1 HLA-DOA HDHD3 RRAGB TIMM10 SRL TGOLN2 XPC ICA1L PPTC7 UBE2O CAPN6 CENPH F5 ZNF445 CTHRC1 TRAM1 NHEJ1 TCEAL1 PSIP1 RAB39A
GPS1 UBR1 HOXC4 KCNK1 NME9 ACTN4 DNAJC10 ZHX1 KTN1 ZNF180 SCAI MSN HNRNPH1 MAPDA TAMM41 BRME1 FIS1 COQ10A BMS1 FANCM DDX42 ZNF142 VASN MORN3 HMX1
DENND2D RORA LDLRAD4 C3orf80 MZF1 HAPLN4 GKAP1 BOD1 SF3B2 PLCL2 CDPF1 VXN CHRNB4 RAB2A SLC75A1 ARRDC3 RPL35A NOL7 ZDHHC11B CATIP ANGPTL6 MOSPD2 ZNF267 SLC6A11 PPP1R10
EGR2 ANKRD20A3P KHSRP ANO8 YDJC CCDC185 OVGP1 CCL2 KHDC1 COXFA4L2 TTC5 HMGN2 MRPL30 ATP5MK DYNC2I2 TIGD2 GPC3 ALK GCHFR BAZ2B HINT2 EFHD2 ADAM11 HEATR5A KLHDC4
SZRD1 EN2 RPL23 GNG3 UQCRC2 SPINK2 LUC7L MRPL41 LPCAT4 CKLF-CMTM1 MARK2 ZNF358 GPSM1 GOLPH3L ZNF346 C2CD5 MKLN1 ZNF649 PAK4 DOC2B BRD1 C6orf58 ZCCHC2 NOP53 TRIM72
IFNG MUSK SLC6A2 RIOK1 ODAD2 ASCC2 VAT1 SMOC1 KANSL3 COG7 PSAP ZNF207 SSX3 TAFA4 SIDT2 FICD ZNF483 OTOG RIGI ANO6 TFE3 EBI3 MAD2L1BP DLST PIERCE1
ZC3H13 MADD SLC43A3 GCLC OSGIN1 STON1 LIN9 NPY2R PPY ZNF286B TRIM28 ZNF707 EPHB2 WNT1 CHST15 CNOT6L RSAD2 PLCB3 EFCC1 TTC13 BCAP31 NEUROD1 WNT10A CCT4 MUS81
SPATA13 FANK1 PI4KA CCM2 MSH5 LRRC7 ADD1 ADAT3 PCDHB7 KATNAL2 SLC15A3 TIAM2 SART1 CACNA1B VPS37A CNOT3 ZNF132 GASK1A DDX11 STX10 KARS1 GPRASP2 PDCD5 DDN DNAJB2
MBLAC1 MYB S100A9 DIP2B ZNF160 ANKRD6 ZBTB48 MICOS13 FAM53C LGALS14 EDRF1 RAB3GAP1 FZR1 MRPL27 PLK5 MEAF6 RPH3AL TTL CTCFL POU5F2 PDE8A MBD4 ADPRHL1 PSMA4 TREM1
CRIPAK TATDN2 PVR ZDHHC5 GPR176 ASAP2 CNTN4 PKN2 TBC1D1 KREMEN1 SORCS3 PDP1 SRGAP1 LCA5 CREBBP TRAPPC2 RIF1 FBXO6 NIPA1 ZNF169 NPY4R R3HCC1 IFT172 L2HGDH STOX1
CERCAM CNBP NKX2-6 NPTX2 CEBPZOS ACTA2 MRPL43 DNAJC16 PLEKHA3 NEMP2 EVL ZNF181 ESRP1 MRPL51 PLA2G2D KIAA0825 IRX3 IDH3A ANKRD18A EHMT2 ANXA9 REL KLHL31 ARFIP1 SCAND3
TSPYL5 RASGRP1 SLC16A13 BMP6 HTRA1 FARSA ABCF2 DHRS12 GET1 SPR ATP13A2 CDH13 ART4 SPAG9 SPSB3 PLPPR4 SH2D3A KIFAP3 SEC14L2 CCNJ FLJ20019 DENND1B AKTIP RHBDD3 ALKBH4
NFU1 DLD CHMP7 TMEM37 VIPAS39 PCDHB15 PPP1R7 TNFRSF25 PLOD1 CHRNB2 IGDCC4 FAM50A GATA6 RTL3 IGLV3-16 USF1 C8orf76 CTLA4 SIPA1L2 PRIMA1 CCL1 STX6 LIN28A IQCE ZNF664
TNFRSF10B YIPF7 DOK7 MX2 TUBB6 MRPS10 POLD2 NADK NCK2 MAP4K3 ARHGEF4 ELP1 RBBP7 AKR1B1 TSC22D2 SPOUT1 RAB9B ZNF418 L3MBTL4 RCAN1 TRAJ7 CFAP69 ST3GAL1 RALGAPA1 APOBEC3B
MFAP4 GRAMD1A ZNF3 SLC5A6 TBC1D2B SLC19A3 MROH1 FBXL18 GABRB2 MED18 KCNN2 TRGV4 VRK2 NMU RABEP1 SHOX2 MEIS3 MRPS33 TRNP1 NT5C3B OAS2 NOXA1 VWA5B2 AMOTL2 CAP1
EXOC8 GTPBP4 CLEC9A FAM185A SERINC1 ADCY3 CCND3 LEPR TBC1D28 ZNF799 CLEC12B NAV1 GDF7 EBF3 MTDH GMNC CYP26C1 SEC31A ZNF70 NAP1L1 EXOSC10 HSPE1 BLOC1S4 OR7A5 DYNC1LI2
PXYLP1 PAX8 IPO11 SPATA16 ARMC1 TCERG1 C11orf71 RBMX RAB1B ZNF512B KAT2B AARD SUCLG2 RNF43 GCA LRIG2 PHPT1 HOXA5 MCOLN3 GPR18 FAM228B KCNK4 ADGRA1 UBAP1L CRACD
KDM5A PLEKHM2 SLC26A1 PXDC1 KMT5B SOWAHC UBAP2 CDH22 CDK17 GPN2 CMTM1 SLC39A1 PLA2G4D SERTAD1 DOCK1 SYDE1 LRRC3 ADNP2 PODN NAGA CCDC30 MNAT1 GGCT UBE3C TPT1
GABRB1 IL18BP CYB5R3 HLA-F HSF4 APPL1 DKK1 TBX4 MED12L TAF13 NAP1L2 ZMAT5 WDR73 SLC27A5 SASH1 SNX31 TP53TG5 OPA1 GCKR KLF1 CREB5 PCDHGA8 ZCCHC24 DDX49 GCGR
CHAMP1 KIF27 NELFE MCM7 TLCD1 TOGARAM1 NUDT9 EFNB3 ANKEF1 NRG3 KCTD9 DENND4A MAN2B1 MTRF1L NRBF2 DNAJC13 BAP18 NAB1 AMER1 SP5 PPP4R1 TXNDC11 CADPS GAREM1 PRR16
IGLV1-47 DRC10 DAGLB SKP2 CPSF2 GABPB2 PPRC1 FAM186B TMEM178A IP6K1 SLC28A3 SAMM50 DIP2C FAM153A NCAPH2 TPCN1 NACA2 ACOX3 S1PR3 ANXA4 MAGOHB LDHAL6A ZZEF1 SPRY1 GDF10
SLC7A8 ESCO1 ARL14EPL H2AC11 SNAI1 RBM46 TM9SF4 IQCK WBP2NL ITPRIPL1 TBC1D13 C15orf61 CNTROB RAD21L1 DUSP2 TOP3B ORC3 MRPS5 PPP1CA TBC1D31 GAL3ST4 FNDC3A HRH3 KEAP1 ATP5MF
FZD2 LRRIQ3 LRRC17 LRRC4 TAF1D ZC3H7A LARGE2 ATF7IP GHITM MMAA GIMAP6 CACNA2D4 MTMR10 SFXN1 ARIH2OS PCDH1 SPTLC1 TRABD MKI67 LMAN2L APOL6 SHISA4 SH3GLB2 MTX2 PICALM
ZNF781 INPP5K NLRP11 POLR3A CAB39 CHCT1 ARHGAP32 SLC35G3 AIFM3 CDX2 PHF3 SLC66A1 MAPK15 RPS21 LRBA WDR70 LRIG1 SURF4 SEC14L1 RASGEF1C RMDN2 ZBTB4 ABCG1 PPFIA3 MRPS17
AACS RPL23A CD69 MANBA UBTD2 NCDN SLC47A1 PKD1L3 TMT1B TSSK3 TMEM135 MCEMP1 ACTR1A TAF1B DERA EML5 RPL10A IL1RN GAREM2 PGBD2 SPEM3 CD1C TOX4 SLC5A7 POU2F3
EMID1 ZFP2 PPT1 ANXA2 SDCBP MPDU1 DNAH3 LYRM1 ZNF512 LAX1 GTF2H3 MYO1E ZSCAN5A LRRN1 KCTD12 TATDN3 THOC1 LHX3 TMEM158 UTP23 NARS2 PRPF18 LCE1E AGAP3 MAVS
PIR SLC68A1 CHST8 L3HYPDH LIAS MRPS23 GPR108 GJB3 GSDMB H1-4 ZNF547 SHB NDUFB10 KHK PRR12 KLK2 IGSF23 LRRC23 KIAA0319 LCN2 ALG5 ATOH1 THBS1 PPP6R3 EML4
CTSA PHF7 KIAA1671 ZNF34 TENT2 ZNF644 KLHDC2 CD5L CPLANE2 PAPLN POP1 DIRAS3 MAP9 RO60 AGPAT4 LYSMD3 MNMIP1 FLT4 PRPS1 GLIPR1L2 ULBP1 ANKS1A DDX20 CD300LF NIT2
BAG5 ADAMTSL2 TESC SLC6A1 TMEM38B TBC1D7 IQANK1 ORMDL3 CLIP2 MYH10 TFAM NIPAL2 ZBED2 ARID2 HES6 NLRC3 BLOC1S3 PNKD RWDD4 FSCN3 SOD2 BORCS6 CDH18 SELENOW FAM120A
MAGEA4 SAR1B UMAD1 TTC7B WHAMM CLCNKA SP8 POMZP3 NUP35 ID1 CCL4L1 DNAJC11 TMEM143 FXYD2 DDX46 CIBAR2 ORC4 HOMEZ CD1B DTD1 SLC35D1 LUC7L2 NADK2 RPP25L OBSL1
BLMH ANXA11 PCDHGB2 SLC35D3 FURIN NCEH1 ERICH6B PSMA5 NUP42 SEMA3C SORD BANK1 SYT13 HSPA1B LIN37 C3AR1 USP6 RAPGEF5 GLIPR1 HOXA11 LRRC24 USP15 PRADC1 DNAL4 SLC16A1
TPD52L2 RPS16 RSRP1 KCNG2 TAF5L ATP5PD MRPL50 SMIM43 ZNF2 GIP HSBP1 NCR3 PDCD6IP MC1R MICOS10-NBL1 H2AJ CYP2S1 AVPR2 AURKA UNG ZNF775 LLPH RRAGD PGBD4 SUMF1
FOXI2 TUSC2 KLHDC3 TCAF1 DNMT3A SMCR8 ITPKC SETSIP PASD1 PHKA2 TAB3 RDH8 TMA16 RHOT2 SRCIN1 POC1B-GALNT4 MTRR ZNF569 DGCR8 SOX15 RXFP3 MEAK7 ZNF212 AMOTL1 PPIG
ITGB2 ADAM23 ARHGEF28 PARP9 CSF2RA GPRC5C SLC16A10 RGS3 MYH7B SH3KBP1 USP49 FAM163A INCA1 RIC3 HAPLN2 PPP2R5A SPG11 ISLR2 ZZZ3 TRAPPC3 FOXL2NB CATSPERQ IGF2R FGD2 XRCC2
ZNF324B ATP6V1B2 RBFOX3 PAFAH1B1 USP18 XRCC3 RBPJ CBX7 NUDT10 SPEG SLC71A1 CLU RFC5 ZBED8 ZFP82 DDX60 SUCO SEC14L5 GUF1 PRKD1 DDIT4L ZNF25 DYNC1H1 IARS1 PCED1A
SYSRN TRIM63 DEK KIF20A MAPK6 NALF1 IGHD3-9 SHLD2 SS18L1 RNF123 MPRIP CCDC32 RBM41 SNAPC5 ONECUT2 FLRT2 CDC123 URGCP ZSCAN25 MAPK8 NECAB3 PFN3 NDRG4 ANKRD37 TRIP10
CCDC174 ARHGAP36 ADGRB2 MSH2 ACTRT3 AKR1D1 ZSWIM7 ZNF428 GJB7 ANAPC2 TPST1 EBAG9 CACNA1H FOXS1 IGKV3-20 TBXAS1 ANKRD23 OBI1 ATP2A2 RSKR WDR35 STATH RTEL1-TNFRSF6B HOXB9 FOXP2
NPDC1 COQ6 FKBP8 FITM2 DTNBP1 YAE1 RNF186 H2AC18 PURB COL25A1 POU4F1 ASPDH SLC6A20 THPO TFCP2L1 AHR AIDA RNF145 RABGGTB CDKL2 AAMDC SYNE4 CCDC9B LSM2 MEX3C
RPL29 RPS12 CMAS CST7 CLN6 ADGRL1 SAAL1 DHX9 H4C1 SRI ZNF774 TCTN2 WDR53 TAS2R5 UTP3 TMEFF1 MAGEE1 MT-ND2 ITFG2 LZIC PLA2G4C IQCN LHX4 GLB1L3 ALG8
PRDM6 THAP10 NIPAL4 KIF19 GPRC5A TM9SF3 GOLGA8M HBS1L TUNAR TRAPPC13 CETN1 TIMM50 ZNF343 CA4 NAT10 TRPT1 SIRT3 SYNJ2BP-COX16 BCL6 RASGEF1A CCDC43 FN3KRP FUBP1 CASTOR2 LSP1
NPFFR1 LYPD6 AK4 ZNF454 CCND1 DDHD1 ZNF69 RUSF1 B4GALT1 ATP5MC3 CRCP RRM2B CTSV MOSPD3 XKR6 ENOX2 TMEM120A APH1A ALDOA FAM110A GGA1 PUS1 IGKV4-1 CFAP210 PRR18
KLK6 ZNF175 TMEM229A CZIB C1orf74 MFAP3 ZPBP GLI1 IDH3B CCL28 FNDC3B STK11 MYL6 PPP1R14C TEX2 NIPA2 SAT1 LYPLAL1 EIF3H SRBD1 CCT3 CIZ1 PRAF2 DRC12 ZNF200
MCFD2 AFDN CYP27A1 AP2A2 CFAP97D1 LAIR2 PLCXD1 PSME3IP1 INTS4 INAFM2 GK3 CTNND1 ADAMTS10 PTPN5 TRIM68 UBE2L6 DNAAF3 TBC1D10C ZNF214 TRBV13 RBIS MED13 TMPPE SLC8A1 SKIDA1
GNG10 GSTM5 CTU1 KICS2 CYP4X1 CSPP1 SKP1 RPTOR PPIE C16orf54 HLA-DPA1 TACC1 UNC13A ASH1L PLXND1 TRPC3 GABBR2 ORC6 ERRFI1 CPA5 TMEM123 ULK3 FASN MOSMO ZNF30
KLF13 ALDH16A1 PI4KB DTX3L RER1 KSR2 ZBTB22 RYR2 CCDC112 TSSC4 PLEC PITPNM3 CCDC18 DDAH2 DTWD2 STIM2 DVL2 ITGAX DDX52 PIAS2 SNN EIF3A MFHAS1 FAAP24 PHF12
POU2AF2 ZBTB2 ADGRL3 SLC2A10 GPX1 OSTF1 PHETA1 MAN2B2 CRISP2 SNRPD3 TUBA3D ECHDC1 SLITRK6 ZC3H8 CABP1 ANKS6 CEP78 ARL2-SNX15 RAB11FIP1 NUP93 AKAP7 SPRED1 NDUFS4 TMEM253 NOS3
ATAT1 IFIT3 LAMA3 IRF5 SH2B1 IGLV2-18 CD72 C1orf167 OTP PKN1 GPR171 UTP18 KRT24 SETD3 TIMM9 HSF2 HEY2 MSANTD1 GPR101 TMEM97 VIRMA LRG1 ALOXE3 MRPL40 OFD1
KDM5D CMBL RBM8A FIMP1 ELAVL1 ELMOD1 KCNA5 RNF185 NEURL1 DYNLL2 GADD45A STK38 JADE2 KIRREL3 TRBV4-2 AGBL4 CYGB QRICH1 EPRS1 APRT DSCAML1 ZDHHC18 RASSF10 TRAV14DV4 ZNF397
SIL1 TRAPPC10 DAB2 DENND2A DMRTC2 CLDN12 RMI1 SHC2 RBMS1 IPO7 PRKAR1A KLHL25 ACRV1 QTGAL MYO1G OXNAD1 CARHSP1 BHLHA15 FIBIN RERG NKG7 RNF216 PTPRU TRAV13-1 GATA3
TSPAN1 PAX1 LAG3 CHAT ILF2 FAT3 CLTC MTR COL4A5 RPGRIP1 CD27 E2F6 BCL2L14 PIP5K1A RBM24 RRAS MRPL28 DOP1B RTN4RL2 BCDIN3D IMP3 MTHFD1L M1AP DOK4 PRKCQ
LPIN3 ALOX5AP TRADD RAB13 HACL1 NOP14 HNRNPC HNRNPM DCUN1D1 CARS2 MMD NBPF15 OVOL3 ZNF19 MTMR2 RPL17 COA1 NDUFS8 GNAI1 ARFGEF3 FES CEP290 PABIR1 RGS6 SELENOF
RAP1GDS1 ZKSCAN1 MTOR GLIS2 MAGED1 KCNA4 INTS6L ICA1 IL3RA ARMC8 SERINC2 ARMC5 MAD2L2 SALL1 OTX1 USPL1 PARP15 TXN2 LOC400499 UBL5 MED12 GHDC MYBBP1A ZNF606 SEM1
SRP14 ACBD7 P2RY10 LILRB2 CYTH1 AFF1 FKBP10 PID1 PRC1 SCN8A HOXA3 OSER1 MTSS1 BLTP3A AGL PPP2R5B GDPGP1 TMED5 GDF11 PLD6 ARL8A ZNF593 MRPS18A PTPN9 ZBTB49
ZNF598 LDHA DYNC2LI1 ABTB1 ZSCAN10 BOLA3 AIF1 RP1 TM7SF2 GALNT6 YBX2 REM2 ZNF316 TIMM29 SAG FHOD3 METTL25 UBE2Q2 MDN1 CCDC25 CXCR1 ELOVL2 SMAD9 HROB TPRKB
ANAPC11 DNAAF5 EIF5A KCTD10 OSBPL6 DSCAM MGAT1 MCL1 TSEN15 ZNF682 SSPOP ANKDD1B ZNF519 ZDHHC4 ZNF117 GRK5 FXYD5 TVP23A TADA2B STAT5B TMUB1 UBL4A OAZ3 TMEM129 TMEM184B
MNX1 CSNK1G2 CDC40 HMGN3 PLXNB2 TMEM59 SPRR4 RPP25 RAB42 ZNF98 UBTD1 FLAD1 CARD19 COPB2 MUC2 AP4E1 NATD1 CCDC12 CHCHD4 TMX4 FA2H PRPF39 GABRG3 SEC63 TLR9
PCMT1 ACTL6A ACAD8 CERS6 IGHJ1 PRXL2A TSSK6 NPY5R C4orf50 TACR1 TPD52 MAL RCC2 SRPX2 GPR78 PAPOLG ALS2 TMEM233 UNC13D NQO2 RGS12 HAPSTR1 AS3MT RABL3 RPA1
ERCC6L2 ZNF350 TRIT1 KANTR NAV3 RNASE4 PLS1 PLXDC1 DCSTAMP FKBP3 ATF7IP2 SURF6 PCDHGA11 PCDHA11 CCDC126 PRDM12 POM121 CAV1 RHOG SLC17A3 PTGER4 TRIP13 PRSS51 RBAK PLCB4
LTB4R SYF2 C9orf72 RPP38 TXNIP TMEM179 ZNF45 AFMID CEACAM20 METAP2 MMP26 ANKRD55 PTPRC DBF4 HINT3 ABCG4 SFT2D1 C4orf36 CEP68 SSC5D POLB ITPR3 ZYX MAST1 MAST4
TEKT4 PHB2 CNN3 RNF113A CTSF RHBDD2 RNF183 MTFR1L RIPK2 SYNGAP1 KPNB1 INPP4A LGI2 GIGYF1 ZNF709 SIGLEC5 ACSM3 LHFPL4 TMEM229B DYRK1B EXOC3L4 LINGO1 ATP10D SCAF4 CREBZF
UNC5B KTI12 NDUFB1 PRUNE2 ZNF511 TRGJP TSPAN16 GRAMD2A SH3BGRL3 SGPP1 FAM227A ACER2 HNF4A RP9 MOXD1 AASS SFRP1 ESS2 SRM CALB1 GORASP1 TTC3 CWH43 ACSS3 SMAD6
SFN ABCB10 PAK1 SEMA4B ANAPC5 MC4R STAU2 BHLHE22 ASPSCR1 TRUB2 ENTREP3 ATP6V0C VWA8 SLAIN1 OCRL TNNI2 PDZD8 PSD4 MAML3 CLIC1 MRPL20 KCNN3 HOXA10 PIGY NCF2
POLD4 TMEM38A RAB11FIP5 TMEM60 JRK UBE2E1 VCF2 KRTAP12-4 PSKH1 RBM27 SPAG1 RC3H1 MRPL22 SMIM10L2B IPO9 SLA2 PEBP1 CATSPERD TEX48 LRRFIP1 MXRA7 FYCO1 PRDM8 ERBB3 SLC38A10
HDHD5 SV2C C3orf70 PHF8 PEX13 EEF1A2 OSBPL10 FAM135A CCDC28A TRMU CACNG8 DRD3 LCE1D TBKBP1 ACOT7 SCLY SCFD1 LRFN1 SLC6A15 CC2D1B H1-6 LRTOMT CACNG7 FGF8 RAD18
ADAMTS15 SLC40A1 NELFCD NECTIN3 RPL22 PLK1 AHCYL1 SAP30L ARID5B ADSS2 CCDC163 GPR84 ICMT IMMP1L ZBTB5 C5orf15 SBK1 STK26 MRPS11 C13orf46 PTPRO NSRP1 DNAI7 NBR1 VAMP1
PYGL GPR143 DDX10 PPP1R16B AGRN EPHX4 SAMD9 PALLD ECPAS PER1 SOX7 BICD1 ARHGEF12 UPP1 BBS12 IGHJ2 DPPA5 JAM2 OPLAH CD3D AMIGO2 CKAP5 PKNOX2 STOML2 LRMDA
GALNT12 CALM3 EFHD1 MVD TMEM141 ZNF875 ZNF263 MITF ZNF385A UBE2S SH3GL3 RAB19 GUCY1B1 PSRC1 SND1 MLLT10 BATF3 MALL GTF2F1 DNAJC14 BMPR1B RGL2 CDC42SE2 TSG101 APOL2
KBTBD13 LRRC74B ZCCHC10 CCT6B PEBP4 RANGRF H1-10 MYRF VKORC1L1 ORAI3 SCYGR3 RAB3GAP2 PELI1 PLEKHA4 CNIH3 IFNB1 STARD3NL PAFAH1B2 DTX1 NBEAL1 TPPP HSPE1-MOB4 NDUFB8 RBMS3 KLHDC1
EIF2AK1 KAZN SNRNP70 KLF15 TMLHE ABCF3 LRRC40 PLRG1 DNAAF9 LCA5L PDS5A TOMM40L BEX2 PANK2 SIRT1 CYLD CMPK2 EEIG1 SLC30A2 CSK RTEL1 MDC1 C10orf67 SP1 CAPN5
SCOC KLRG2 PCBD2 UNKL NXNL2 MYO5C SNCA ERN2 SLC14A1 BEND6 OSBPL5 HELZ2 OSR1 FAM221B PM20D1 WDR75 MRPS18C PDE3B SYT5 KIR3DL3 FAM3B C2orf81 CITED1 KCTD16 CYFIP1
SLFN5 TAOK3 NGFR CENPU OLIG3 HSPB9 ADAMTS19 SPATC1 E2F4 OGFOD3 METTL13 RPL5 SLC1A6 NEIL3 MGAT2 CTSD AHDC1 GARS1 INTS3 UROS B3GALNT1 ATAD3B YRDC INPP4B MMACHC
HTD2 JAM3 ADIPOR2 SAYSD1 NFATC4 TRAF7 PTCHD3 PPM1G ATG4A EGR1 PPP6R1 HELQ B4GALT2 DNAH12 CBLN1 SCARA3 PDPN TBX2 LPAR1 NR2F1 MT-ND1 IMMT RFTN1 CALCOCO2 RMDN3
ATP5ME ITPRIP PAQR9 POLR2H SOX5 MINDY4 MAP1B CYP2R1 GRIFIN FGGY SMIM22 TRMT1L TBL2 CLNK ABLIM2 GK2 SNX7 LY6G5C LGR5 DDX24 RBM39 PTPRM LMAN1 MCRIP2 SLURP2
ITIH5 NISCH LRRC61 DEDD MEX3D FZD9 MAGEA1 TRAV17 KY COX6C TEFM WDR93 TGFA SACK1H SLC66A3 SLC38A5 SMARCAD1 RTN4RL1 POU3F2 TLX1 GPT2 NGLY1 WDFY3 SMIM38 CARD10
LPL COMMD5 DCUN1D5 HACD4 BICD2 TERB1 IGHV3-7 SBF2 GPKOW RSPH9 LFNG LARGE1 PLCD1 ADARB2 RPS6KA1 MAP3K12 SLC35A3 MAN2C1 ANKDD1A ZYG11B YBX3 PREX1 ADORA1 CEP85 POP7
